# 19412164-TableS2

Organism: Homo sapiens
Source: Harmonizome dataset GeneSigDB Published Gene Signatures
Set type: PubMedID
Association: gene-PubMedID associations by PubMedID of publication reporting gene signature
Measurement: association by data aggregation

Genes (31):
BCL10, BIRC2, BIRC3, CARD11, CD40, CHUK, CSNK1A1, CYLD, IKBKB, IKBKG, MALT1, MAP3K14, MAP3K7, NFKB1, NFKBIA, NFKBIB, PRKCB, REL, RIPK1, TAB2, TAB3, TNFAIP3, TNFRSF11A, TNFRSF13C, TNFSF13B,
TRAF1, TRAF2, TRAF3, TRAF4, TRAF5, TRAF6

Study: PMID:19412164
Link: http://genesigdb.org/genesigdb/signaturedetail.jsp?signatureId=19412164-TableS2
